mutation frequency: increased (part 1 of 2)
Saccharomyces cerevisiae S288C, Saccharomyces Genome Database phenotype annotations

The frequency with which mutations occur.

Child terms with annotated genes: mutation frequency: increased (hydrogen peroxide) (4); mutation frequency: increased (4-nitroquinoline N-oxide) (6); mutation frequency: increased (bleomycin A5) (1); mutation frequency: increased (dUTP) (1); mutation frequency: increased (antimycin A) (2); mutation frequency: increased (methyl methanesulfonate) (2); mutation frequency: increased (cadmium sulfate) (1); mutation frequency: increased (aflatoxin B1) (1); mutation frequency: increased (bleomycin) (2)

Genes whose perturbation gives this phenotype (325):
- HOP2: null, systematic mutation set, elevated spontaneous mutation rate, based on a mother enrichment program escaper formation rate of a PMID:31854076
- RAD16: null, heterozygous diploid, large-scale survey, SNV and chromosomal gain/loss rates are elevated relative to wt with a significance level of P < 0.0 PMID:41051315
- ELG1: null, classical genetics PMID:12972632; null, systematic mutation set PMID:12972632; null, classical genetics, forward mutation rate to canavanine resistance; 8 fold increase PMID:12912927; 4 more
- CDC9: conditional, classical genetics, permissive temperature (25°C) PMID:24336748
- RAD2 (ssDNA endodeoxyribonuclease RAD2): null, homozygous diploid, large-scale survey, SNV rates are elevated relative to wt with a significance level of P < 0.001 PMID:41051315
- MIP1: dominant negative, classical genetics PMID:16368709; reduction of function, classical genetics, similar phenotype observed for mip1-I334H (human R386H), mip1-R467W (human R574W), and mip1-P513R (h PMID:20883824; conditional, classical genetics, permissive temperature (28°C), increased frequency of point mutations of the mitochondrial genome PMID:25462018; 1 more
- RHO3 (Rho family GTPase RHO3): conditional, classical genetics, permissive temperature (25°C) PMID:24336748
- EAF7: null, large-scale survey PMID:25170845
- IRC3: null, systematic mutation set, mulitple GCR assays PMID:27071721
- RAD30: null, classical genetics, UV irradiation PMID:16157879; null, classical genetics PMID:17709386; null, homozygous diploid, large-scale survey, SNV rates are elevated relative to wt with a significance level of P < 0.05 PMID:41051315
- CLB5: null, systematic mutation set, mulitple GCR assays PMID:27071721
- RNA15 (Rna15p): overexpression, systematic mutation set, increased forward mutation rate of the CAN1 marker; dosage mutator (dMutator) gene PMID:27585847
- MCM2: conditional, classical genetics, permissive temperature (30°C) PMID:24336748; null, heterozygous diploid, large-scale survey, SNV rates are elevated relative to wt with a significance level of P < 0.001; small indel rates are  PMID:41051315
- YJL218W (acetyltransferase): null, systematic mutation set, mulitple GCR assays PMID:27071721
- RMI1: null, classical genetics PMID:15889139; null, systematic mutation set, mulitple GCR assays PMID:27071721
- RTT109: null, systematic mutation set, mulitple GCR assays PMID:27071721
- ELM1: null, systematic mutation set, mulitple GCR assays PMID:27071721
- ORC2: conditional, classical genetics, permissive temperature (30°C) PMID:24336748; conditional, classical genetics, permissive temperature (25°C) PMID:24336748; null, heterozygous diploid, large-scale survey, SNV rates are elevated relative to wt with a significance level of P < 0.05 PMID:41051315
- DNA2: overexpression, classical genetics, forward mutation rate of CAN1 increased 4.7-fold using fluctuation analysis; dosage mutator (dMutato PMID:27585847; overexpression, systematic mutation set, increased forward mutation rate of the CAN1 marker; dosage mutator (dMutator) gene PMID:27585847
- RAD1: null, systematic mutation set, increased rate of mutation based on the CAN1 inactivation assay for mispaired bases, frameshifts or  PMID:31647103; null, homozygous diploid, large-scale survey, SNV rates are elevated relative to wt with a significance level of P < 0.001; small indel and chromo PMID:41051315
- PRE1: null, heterozygous diploid, large-scale survey, SNV rates are elevated relative to wt with a significance level of P < 0.001; chromosomal gain/loss  PMID:41051315
- NTG2: null, homozygous diploid, large-scale survey, SNV rates are elevated relative to wt with a significance level of P < 0.01 PMID:41051315
- NUP133: null, systematic mutation set, mulitple GCR assays PMID:27071721
- CSM3: null, systematic mutation set, mulitple GCR assays PMID:27071721
- SNF2: null, systematic mutation set, elevated spontaneous mutation rate, based on a mother enrichment program escaper formation rate of a PMID:31854076
- PSF1: reduction of function, classical genetics PMID:33322195
- CDC6: conditional, classical genetics, permissive temperature (25°C) PMID:24336748
- RAD6: reduction of function, classical genetics PMID:388212; reduction of function, classical genetics, UV, increased UV-induced reversion of met14 PMID:3285176; reduction of function, homozygous diploid PMID:7007822; 2 more
- MSH1: null, homozygous diploid, large-scale survey, SNV rates are elevated relative to wt with a significance level of P < 0.001 PMID:41051315
- RFA3: conditional, classical genetics, permissive temperature (30°C) PMID:24336748; null, heterozygous diploid, large-scale survey, SNV and segmental duplication/deletion rates are elevated relative to wt with a significance level o PMID:41051315
- VPS53 (Vps53p): null, systematic mutation set, mulitple GCR assays PMID:27071721
- REV3: null, classical genetics, significantly greater rate of spontaneous mtDNA point mutations PMID:17689152; reduction of function, classical genetics, UV (25J/m2), significant increase in the UV-induced mutagenesis rate of mitochondrial DNA relative to wt, and onl PMID:33474647
- RFA1: reduction of function, homozygous diploid, leading-CEB1 is unstable; rearrangement frequency of 51% PMID:32190820; reduction of function, classical genetics PMID:37140030; null, heterozygous diploid, large-scale survey, SNV rates are elevated relative to wt with a significance level of P < 0.001; small indel and segmen PMID:41051315
- AIM10: null, large-scale survey PMID:25170845
- LCD1: null, systematic mutation set, mulitple GCR assays PMID:27071721
- RLF2: null, classical genetics PMID:27645054; null, systematic mutation set, elevated spontaneous mutation rate, based on a mother enrichment program escaper frequency of >75%,  PMID:31854076
- HIM1: null, classical genetics, UV (40J/m2), four times higher frequency than wild-type; rescued by double null mutant with mms2, xrs2, or rad30 PMID:33128582
- THP2: null, systematic mutation set, elevated spontaneous mutation rate, based on a mother enrichment program escaper formation rate of a PMID:31854076
- YTA7 (chromatin segregase YTA7): null, systematic mutation set, mulitple GCR assays PMID:27071721
- GRX7: null, systematic mutation set, elevated spontaneous mutation rate, based on a mother enrichment program escaper frequency of >75%,  PMID:31854076
- NPR3 (Npr3p): null, systematic mutation set, mulitple GCR assays PMID:27071721
- EAF3: null, systematic mutation set PMID:22363205; null, homozygous diploid, large-scale survey, SNV and segmental duplication/deletion rates are elevated relative to wt with a significance level o PMID:41051315
- MSH3: null, classical genetics, microsatellite instability PMID:8631743; null, classical genetics, instability of microsatellite repeats is significantly increased but rate of spontaneous forward mut PMID:7479796; null, systematic mutation set, increased rate of mutation based on both the lys2–10A frameshift reversion reporter, a measure for r PMID:31647103; 1 more
- POL4: null, homozygous diploid, MMS-induced PMID:16219787
- SGS1: null, classical genetics PMID:10620009; null, classical genetics, increased rate of gross chromosomal rearrangement (GCR) PMID:18585101; null, classical genetics, increased rate of accumulation of point mutations (4-fold by day 12) and gross chromosomal rearrange PMID:22319457; 3 more
- CDC45: conditional, classical genetics, permissive temperature (30°C), increased spontaneous mutagenesis with the forward mutation rate at the CAN1 locus increasing from 1 PMID:40139510; conditional, classical genetics, permissive temperature (23°C), increased spontaneous mutagenesis with the forward mutation rate at the CAN1 locus increasing from 5 PMID:40139510
- PRE2: reduction of function, classical genetics, increased rate of spontaneous mutation PMID:12940990; null, heterozygous diploid, large-scale survey, SNV rates are elevated relative to wt with a significance level of P < 0.001 PMID:41051315
- CVM2: null, systematic mutation set, mulitple GCR assays PMID:27071721
- SEC66: null, systematic mutation set, mulitple GCR assays PMID:27071721
- DSS1: null, large-scale survey PMID:25170845
- VMA6: null, systematic mutation set, elevated spontaneous mutation rate, based on a mother enrichment program escaper frequency of >75%,  PMID:31854076
- RAD55: null, systematic mutation set PMID:12972632; null, systematic mutation set, mulitple GCR assays PMID:27071721; null, systematic mutation set, increased rate of mutation based on the CAN1 inactivation assay for mispaired bases, frameshifts or  PMID:31647103; 2 more
- THP1: null, systematic mutation set, elevated spontaneous mutation rate, based on a mother enrichment program escaper formation rate of a PMID:31854076
- MRPS28: null, large-scale survey PMID:25170845
- RNH203: null, classical genetics PMID:12972632; null, systematic mutation set PMID:12972632; null, systematic mutation set, mulitple GCR assays PMID:27071721; 2 more
- VRL1: null, systematic mutation set, mulitple GCR assays PMID:27071721
- RSM22: null, large-scale survey PMID:25170845
- SNQ2 (ATP-binding cassette transporter SNQ2): null, systematic mutation set, mulitple GCR assays PMID:27071721
- GEP5: null, large-scale survey PMID:25170845
- BSD2 (Bsd2p): null, systematic mutation set, mulitple GCR assays PMID:27071721
- ZDS1: null, systematic mutation set, mulitple GCR assays PMID:27071721
- HRD3: overexpression, classical genetics, mutator; ~1.4-fold increase (Log2) in spontaneous mutagenesis in a strain induced to form heritable  PMID:42263676
- NUP84: null, systematic mutation set, mulitple GCR assays PMID:27071721; null, systematic mutation set, elevated spontaneous mutation rate, based on a mother enrichment program escaper frequency of >75%,  PMID:31854076
- DIA2: null, systematic mutation set, mulitple GCR assays PMID:27071721
- RAD50: null, systematic mutation set PMID:12972632; null, systematic mutation set, mulitple GCR assays PMID:27071721; null, systematic mutation set, increased rate of mutation based on the CAN1 inactivation assay for mispaired bases, frameshifts or  PMID:31647103; 1 more
- BOP3: overexpression, systematic mutation set, increased forward mutation rate of the CAN1 marker; dosage mutator (dMutator) gene PMID:27585847
- MET18: null, systematic mutation set, mulitple GCR assays PMID:27071721; null, systematic mutation set, elevated spontaneous mutation rate, based on a mother enrichment program escaper frequency of >75%,  PMID:31854076
- HST3: null, systematic mutation set, mulitple GCR assays PMID:27071721
- RFC5 (replication factor C subunit 5): conditional, classical genetics, increased rate of gross chromosomal rearrangement (GCR) PMID:18585101; overexpression, systematic mutation set, increased forward mutation rate of the CAN1 marker; dosage mutator (dMutator) gene PMID:27585847
- MCM7: conditional, classical genetics, permissive temperature (25°C) PMID:24336748
- ATE1: null, classical genetics, UV irradiation (50J/m2), increased mutation frequency relative to wt in cells treated with 254 nm UV-C, assaying prototrophic PMID:27685622
- TOP2: overexpression, classical genetics PMID:35058360
- RFC4: conditional, classical genetics, permissive temperature (25°C) PMID:24336748; null, heterozygous diploid, large-scale survey, SNV rates are elevated relative to wt with a significance level of P < 0.05 PMID:41051315
- RAD4: null, systematic mutation set, mulitple GCR assays PMID:27071721; null, systematic mutation set, increased rate of mutation based on the CAN1 inactivation assay for mispaired bases, frameshifts or  PMID:31647103; null, homozygous diploid, large-scale survey, SNV rates are elevated relative to wt with a significance level of P < 0.001 PMID:41051315
- UBP12: overexpression, classical genetics, forward mutation rate of CAN1 increased 19-fold using fluctuation analysis; dosage mutator (dMutator PMID:27585847; overexpression, systematic mutation set, increased forward mutation rate of the CAN1 marker; dosage mutator (dMutator) gene PMID:27585847
- CRS5: null, systematic mutation set, elevated spontaneous mutation rate, based on a mother enrichment program escaper frequency of >75%,  PMID:31854076
- PUP1: reduction of function, classical genetics, increased rate of spontaneous mutation PMID:12940990; null, heterozygous diploid, large-scale survey, SNV rates are elevated relative to wt with a significance level of P < 0.001 PMID:41051315
- VID22: null, systematic mutation set, mulitple GCR assays PMID:27071721
- SPT16: overexpression, systematic mutation set, increased forward mutation rate of the CAN1 marker; dosage mutator (dMutator) gene PMID:27585847
- MSH6: null, classical genetics, microsatellite instability PMID:8631743; null, systematic mutation set PMID:12972632; null, classical genetics PMID:17636021; 6 more
- MFT1: null, systematic mutation set, elevated spontaneous mutation rate, based on a mother enrichment program escaper formation rate of a PMID:31854076
- EST3: null, systematic mutation set, mulitple GCR assays PMID:27071721
- CIA2: overexpression, systematic mutation set, increased forward mutation rate of the CAN1 marker; dosage mutator (dMutator) gene PMID:27585847
- CDC26: null, systematic mutation set, mulitple GCR assays PMID:27071721
- GIP3: null, systematic mutation set, mulitple GCR assays PMID:27071721
- ORC4: overexpression, systematic mutation set, increased forward mutation rate of the CAN1 marker; dosage mutator (dMutator) gene PMID:27585847
- SRS2: null, systematic mutation set, mulitple GCR assays PMID:27071721; null, homozygous diploid, large-scale survey, SNV rates are elevated relative to wt with a significance level of P < 0.05; small indel and chromos PMID:41051315
- SNT1: null, systematic mutation set, mulitple GCR assays PMID:27071721
- SSL1: overexpression, systematic mutation set, increased forward mutation rate of the CAN1 marker; dosage mutator (dMutator) gene PMID:27585847; null, heterozygous diploid, large-scale survey, SNV rates are elevated relative to wt with a significance level of P < 0.001 PMID:41051315
- VID28: overexpression, systematic mutation set, increased forward mutation rate of the CAN1 marker; dosage mutator (dMutator) gene PMID:27585847
- RAD51: null, systematic mutation set PMID:12972632; null, classical genetics, increased rate of gross chromosomal rearrangement (GCR) PMID:18585101; null, systematic mutation set, mulitple GCR assays PMID:27071721; 3 more
- PEX19 (Pex19p): null, systematic mutation set, elevated spontaneous mutation rate specifically in aged cells; increased age-dependent mother enrich PMID:31854076
- REV7: null, classical genetics, significantly greater rate of spontaneous mtDNA point mutations PMID:17689152
- RAD61: null, systematic mutation set, mulitple GCR assays PMID:27071721
- TAF4: conditional, classical genetics, permissive temperature (30°C) PMID:24336748
- MCM10: conditional, classical genetics, permissive temperature (25°C) PMID:24336748
- RAD18: null, systematic mutation set PMID:12972632; null, systematic mutation set, mulitple GCR assays PMID:27071721; null, systematic mutation set, increased rate of mutation based on the CAN1 inactivation assay for mispaired bases, frameshifts or  PMID:31647103; 1 more
- SAE2: null, systematic mutation set, mulitple GCR assays PMID:27071721
- RAD9: null, classical genetics, increased rate of gross chromosomal rearrangement (GCR) PMID:18585101; null, homozygous diploid, large-scale survey, SNV rates are elevated relative to wt with a significance level of P < 0.05 PMID:41051315
- DPB2 (DNA polymerase epsilon noncatalytic subunit): conditional, classical genetics, permissive temperature (23°C), 4- to 19-fold elevated spontaneous substitution and frameshift mutation rate at CAN1, and reversion  PMID:18245343; conditional, classical genetics, permissive temperature (23°C), 3- to 6-fold elevated spontaneous substitution and frameshift mutation rate at CAN1, and reversion f PMID:18245343; conditional, classical genetics, permissive temperature (23°C), 5- to 11-fold elevated spontaneous substitution and frameshift mutation rate using forward mutations PMID:18245343
- SLX5: null, systematic mutation set, mulitple GCR assays PMID:27071721; null, classical genetics, increased spontaneous mutation accumulation on days 0, 4, and 7 of aging reaching significance on da PMID:39730145
- GIM3: null, systematic mutation set, mulitple GCR assays PMID:27071721
- ZRT1: null, classical genetics, minisatellite alterations that occur in quiescent cells within a stationary phase population PMID:21515092
- RFC2: conditional, classical genetics, permissive temperature (25°C) PMID:24336748; null, heterozygous diploid, large-scale survey, SNV rates are elevated relative to wt with a significance level of P < 0.001; segmental duplication/ PMID:41051315
- RAD59: null, classical genetics, increased rate of gross chromosomal rearrangement (GCR) PMID:18585101; null, systematic mutation set, mulitple GCR assays PMID:27071721; null, homozygous diploid, large-scale survey, SNV rates are elevated relative to wt with a significance level of P < 0.001 PMID:41051315
- TOF1: null, systematic mutation set, mulitple GCR assays PMID:27071721
- SPT8: null, systematic mutation set, mulitple GCR assays PMID:27071721
- SPT5: overexpression, systematic mutation set, increased forward mutation rate of the CAN1 marker; dosage mutator (dMutator) gene PMID:27585847
- RTT107: null, systematic mutation set, mulitple GCR assays PMID:27071721
- MSH4: null, homozygous diploid, large-scale survey, SNV rates are elevated relative to wt with a significance level of P < 0.05 PMID:41051315
- HIS5: null, homozygous diploid, large-scale survey, SNV rates are elevated relative to wt with a significance level of P < 0.01 PMID:41051315
- CCS1: null, classical genetics PMID:12972632; null, systematic mutation set PMID:12972632; null, systematic mutation set, mulitple GCR assays PMID:27071721; 2 more
- LSM6: overexpression, systematic mutation set, increased forward mutation rate of the CAN1 marker; dosage mutator (dMutator) gene PMID:27585847
- MRC1: null, systematic mutation set, mulitple GCR assays PMID:27071721
- MMS1: null, systematic mutation set, mulitple GCR assays PMID:27071721
- HST4: null, systematic mutation set, mulitple GCR assays PMID:27071721
- DDC1: null, classical genetics, increased rate of gross chromosomal rearrangement (GCR) PMID:18585101; null, systematic mutation set, mulitple GCR assays PMID:27071721; null, homozygous diploid, large-scale survey, SNV rates are elevated relative to wt with a significance level of P < 0.001; segmental duplication/ PMID:41051315
- SRM1: overexpression, systematic mutation set, increased forward mutation rate of the CAN1 marker; dosage mutator (dMutator) gene PMID:27585847
- BMH1: overexpression, systematic mutation set, increased forward mutation rate of the CAN1 marker; dosage mutator (dMutator) gene PMID:27585847
- YLR358C (uncharacterized protein): null, systematic mutation set, elevated spontaneous mutation rate, based on a mother enrichment program escaper frequency of >75%,  PMID:31854076
- MME1: null, systematic mutation set, elevated spontaneous mutation rate, based on a mother enrichment program escaper frequency of >75%,  PMID:31854076; null, homozygous diploid, large-scale survey, SNV, small indel and chromosomal gain/loss rates are elevated relative to wt with a significance lev PMID:41051315
- RNR4: unspecified, classical genetics PMID:11585367; null, homozygous diploid, large-scale survey, SNV rates are elevated relative to wt with a significance level of P < 0.001; chromosomal gain/loss  PMID:41051315
- VMA21: null, large-scale survey PMID:25170845
- UBC13: null, classical genetics PMID:17636031; null, systematic mutation set, increased rate of mutation based on the CAN1 inactivation assay for mispaired bases, frameshifts or  PMID:31647103; null, homozygous diploid, large-scale survey, SNV and small indel rates are elevated relative to wt with a significance level of P < 0.001 PMID:41051315
- MRPL9: overexpression, systematic mutation set, increased forward mutation rate of the CAN1 marker; dosage mutator (dMutator) gene PMID:27585847
- APN2: null, classical genetics, increased rate of spontaneous mutation; 3.8-fold elevated at ade2 locus PMID:10022867
- RTS1: null, systematic mutation set, mulitple GCR assays PMID:27071721; null, classical genetics, spontaneous mutation frequency, assayed by acquisition of canavanine resistance, increased 3-fold re PMID:31781172
- TDP1: null, classical genetics PMID:15135727; null, homozygous diploid, large-scale survey, SNV rates are elevated relative to wt with a significance level of P < 0.001; small indel rates are  PMID:41051315
- HOS1: null, systematic mutation set PMID:22363205
- TAF12: conditional, classical genetics, permissive temperature (25°C) PMID:24336748; null, heterozygous diploid, large-scale survey, SNV rates are elevated relative to wt with a significance level of P < 0.001 PMID:41051315
- MEF1: null, large-scale survey PMID:25170845
- YKU70: null, classical genetics, spontaneous mutation during chronological aging PMID:28569246
- MSH5: null, homozygous diploid, large-scale survey, SNV rates are elevated relative to wt with a significance level of P < 0.05 PMID:41051315
- UBA1: repressible, classical genetics PMID:24336748
- SAC3: null, systematic mutation set, mulitple GCR assays PMID:27071721; null, systematic mutation set, elevated spontaneous mutation rate, based on a mother enrichment program escaper formation rate of a PMID:31854076
- EAP1: overexpression, systematic mutation set, increased forward mutation rate of the CAN1 marker; dosage mutator (dMutator) gene PMID:27585847
- HMO1: null, classical genetics, spontaneous mutation frequency higher than wild type PMID:20734765; null, classical genetics, UV irradiation, UV light induced mutagenesis is increased relative to wild type PMID:20734765; null, homozygous diploid, large-scale survey, SNV and small indel rates are elevated relative to wt with a significance level of P < 0.001 PMID:41051315
- YDJ1: null, systematic mutation set, mulitple GCR assays PMID:27071721
- RAD57: null, systematic mutation set PMID:12972632; null, systematic mutation set, mulitple GCR assays PMID:27071721; overexpression, systematic mutation set, increased forward mutation rate of the CAN1 marker; dosage mutator (dMutator) gene PMID:27585847; 3 more
- NUP60: null, systematic mutation set, mulitple GCR assays PMID:27071721
- MCM4 (MCM DNA helicase complex subunit MCM4): null, classical genetics PMID:21242538
- MTM1: null, systematic mutation set, mulitple GCR assays PMID:27071721
- YPL205C: null, systematic mutation set, elevated spontaneous mutation rate, based on a mother enrichment program escaper formation rate of a PMID:31854076
- TPP1: null, homozygous diploid, large-scale survey, SNV rates are elevated relative to wt with a significance level of P < 0.05 PMID:41051315
- RAD52: null, systematic mutation set PMID:12972632; null, classical genetics, increased rate of gross chromosomal rearrangement (GCR) PMID:18585101; null, classical genetics, five-fold increase in de novo mutation rate in URA3, downstream of a homopolymeric run of 14 guanine PMID:27386516; 5 more
- SSL2: null, homozygous diploid, large-scale survey, SNV rates are elevated relative to wt with a significance level of P < 0.001 PMID:41051315
- CTK2: null, systematic mutation set, mulitple GCR assays PMID:27071721
- SUB1: null, classical genetics PMID:15199162; null, homozygous diploid, large-scale survey, SNV rates are elevated relative to wt with a significance level of P < 0.001 PMID:41051315
- RAD5: null, systematic mutation set PMID:12972632; null, classical genetics, increased rate of gross chromosomal rearrangement (GCR) PMID:18585101; null, systematic mutation set, mulitple GCR assays PMID:27071721; 2 more
- DOT1 (histone methyltransferase DOT1): null, homozygous diploid, large-scale survey, segmental duplication/deletion and chromosomal gain/loss rates are elevated relative to wt with a si PMID:41051315
- MLH2: dominant negative, classical genetics, 8-fold increase in mutation frequency using the frameshift reversion reporter lys2-10A, and 2-fold w PMID:33303966; dominant negative, classical genetics, 62-fold increase in mutation frequency using the frameshift reversion reporter lys2-10A, and 6-fold  PMID:33303966; dominant negative, classical genetics, 828-fold increase in mutation frequency using the frameshift reversion reporter lys2-10A, and 128-fo PMID:33303966; 7 more
- STN1: reduction of function, classical genetics, permissive temperature (25°C) PMID:24336748; null, heterozygous diploid, large-scale survey, SNV and chromosomal gain/loss rates are elevated with a significance level of P < 0.001; small indel PMID:41051315
- PRR1 (serine/threonine protein kinase PRR1): null, systematic mutation set, mulitple GCR assays PMID:27071721
- MMS4: null, systematic mutation set, mulitple GCR assays PMID:27071721
- SLM1: null, systematic mutation set, mulitple GCR assays PMID:27071721
- EST2: null, systematic mutation set, mulitple GCR assays PMID:27071721
- RNR3: null, systematic mutation set, mulitple GCR assays PMID:27071721
- UBR1: null, systematic mutation set, mulitple GCR assays PMID:27071721
- EST1: null, systematic mutation set, mulitple GCR assays PMID:27071721
- DCC1: null, systematic mutation set, mulitple GCR assays PMID:27071721
- POL3 (DNA-directed DNA polymerase delta POL3): reduction of function, classical genetics PMID:8385605; reduction of function, classical genetics, elevated spontaneous mutation rate; 130-fold increase in the forward mutation rate at URA3 and 236-f PMID:8107676; reduction of function, classical genetics PMID:15601866; 5 more
- NIP100: null, systematic mutation set, elevated spontaneous mutation rate, based on a mother enrichment program escaper formation rate of a PMID:31854076
- SHU2: null, classical genetics PMID:12972632; null, systematic mutation set PMID:12972632; null, systematic mutation set, increased rate of mutation based on the CAN1 inactivation assay for mispaired bases, frameshifts or  PMID:31647103; 2 more
- RAD7 (UV-damaged DNA-binding protein RAD7): null, homozygous diploid, large-scale survey, SNV rates are elevated relative to wt with a significance level of P < 0.001 PMID:41051315
- SIZ1: null, homozygous diploid, large-scale survey, SNV and chromosomal gain/loss rates are elevated with a significance level of P < 0.001 PMID:41051315
- EMI1 (Emi1p): null, large-scale survey PMID:25170845
- RAD24: null, classical genetics, increased rate of gross chromosomal rearrangement (GCR) PMID:18585101; null, systematic mutation set, mulitple GCR assays PMID:27071721; null, homozygous diploid, large-scale survey, SNV rates are elevated relative to wt with a significance level of P < 0.001 PMID:41051315
